microRNA set: MyD88-dependent toll-like receptor signaling pathway (GO:0002755)
Species: Rattus norvegicus
Database: miEAA, GO Annotations indirect mature

microRNAs (7):
rno-miR-199a-5p, rno-miR-1-3p, rno-miR-144-3p, rno-miR-27a-3p, rno-miR-141-3p, rno-miR-181c-5p, rno-miR-344b-1-3p
